Organism: Rattus norvegicus
Source: Gene Ontology annotations
Aspect: molecular function
Evidence codes: IBA biological aspect of ancestor; IDA direct assay; IEA electronic annotation; ISO sequence orthology; ISS sequence or structural similarity

Genes annotated directly (5):
- Aqp10 (aquaporin 10): enables, IBA; IEA; ISO
- Aqp11 (aquaporin 11): enables, ISS; ISO
- Aqp3 (aquaporin 3 (Gill blood group)): enables, IDA PMID:7517548; IBA; ISO
- Aqp7 (aquaporin 7): enables, IDA PMID:9252401; IBA; ISO
- Aqp9 (aquaporin 9): enables, IDA PMID:10205677; IBA; ISO

Shown not to apply (1):
- Aqp9 : enables, ISO

GO term: glycerol channel activity
Enables the energy-independent facilitated diffusion of glycerol through a transmembrane aqueous pore or channel.
Identifier: GO:0015254
Parent terms: is a glycerol transmembrane transporter activity; is a channel activity
